GO term: regulation of intracellular pH
Species: Mus musculus
Database: Gene Ontology annotations
Description: Any process that modulates the internal pH of a cell, corresponding to a change in hydrogen ion concentration.
Identifier: GO:0051453
Synonyms: cell pH regulation; cellular hydrogen ion homeostasis; cellular pH regulation; pH regulation in cell; proton homeostasis; regulation of cell pH
Parent terms: is a regulation of pH; is a intracellular monoatomic cation homeostasis; is a regulation of biological quality
Child terms with annotated genes: intracellular pH reduction (50); intracellular pH elevation (11)
Aspect: biological process
Evidence codes: IBA biological aspect of ancestor; IDA direct assay; IEA electronic annotation; IMP mutant phenotype; ISO sequence orthology; ISS sequence or structural similarity

Genes annotated directly (28):
- Slc9a1 (solute carrier family 9 (sodium/hydrogen exchanger), member 1): involved in, IBA; ISO; IEA
- Rogdi (rogdi homolog): involved in, IEA; ISO
- Lacc1 (laccase domain containing 1): involved in, ISS; IEA; ISO
- Slc9a8 (solute carrier family 9 (sodium/hydrogen exchanger), member 8): involved in, IDA PMID:29958869; IBA; ISO; IEA | acts upstream of or within, IDA PMID:15522866
- Mapk1 (mitogen-activated protein kinase 1): acts upstream of or within, IMP PMID:26375174
- Ca2 (carbonic anhydrase 2): involved in, IMP PMID:20150244; IBA; ISO; IEA
- Clcnkb (chloride channel, voltage-sensitive Kb): involved in, IMP PMID:35349181
- Slc9b1 (solute carrier family 9, subfamily B (NHA1, cation proton antiporter 1), member 1): involved in, IMP PMID:20036903
- Slc9a2 (solute carrier family 9 (sodium/hydrogen exchanger), member 2): involved in, IMP PMID:34985202; IBA
- Trp53 (transformation related protein 53): involved in, ISO
- Hvcn1 (hydrogen voltage-gated channel 1): involved in, IMP PMID:24415791; ISO; IEA
- Slc4a10 (solute carrier family 4, sodium bicarbonate cotransporter-like, member 10): acts upstream of or within, IMP PMID:18165320 | involved in, IBA; IEA
- Atp5f1b (ATP synthase F1 subunit beta): involved in, IEA; ISO
- Tm9sf4 (transmembrane 9 superfamily member 4): involved in, IEA; ISO
- Slc9a6 (solute carrier family 9 (sodium/hydrogen exchanger), member 6): involved in, IDA PMID:17005858; IBA; ISO
- Chp1 (calcineurin-like EF hand protein 1): involved in, ISS; IEA; ISO
- Mapk3 (mitogen-activated protein kinase 3): acts upstream of or within, IMP PMID:26375174
- Gpr39 (G protein-coupled receptor 39): acts upstream of or within, IMP (occurs in hippocampal neuron) PMID:26375174 | involved in, IBA
- Slc9a9 (solute carrier family 9 (sodium/hydrogen exchanger), member 9): involved in, IDA PMID:17005858; IDA PMID:35716776; IBA; IEA; 1 more
- Slc4a3 (solute carrier family 4 (anion exchanger), member 3): acts upstream of or within, IDA PMID:2686841 | involved in, IBA
- Slc4a4 (solute carrier family 4 (anion exchanger), member 4): acts upstream of, IMP (occurs in astrocyte of the cerebral cortex; occurs in hippocampal formation; causally upstream of positive regulation of glycolytic process) PMID:21976511; ISO | involved in, IMP (occurs in astrocyte of the cerebral cortex) PMID:24453308; IBA; ISO
- Slc9a3 (solute carrier family 9 (sodium/hydrogen exchanger), member 3): involved in, IBA; ISO
- Slc4a7 (solute carrier family 4, sodium bicarbonate cotransporter, member 7): involved in, IMP PMID:16439691; IMP PMID:22586225; IMP PMID:23401617; IBA; 1 more
- Atp1a4 (ATPase, Na+/K+ transporting, alpha 4 polypeptide): involved in, ISS; ISO; IEA
- Slc9a5 (solute carrier family 9 (sodium/hydrogen exchanger), member 5): involved in, ISS; IBA; IEA; ISO
- Slc4a2 (solute carrier family 4 (anion exchanger), member 2): involved in, IBA; ISO
- Slc26a6 (solute carrier family 26, member 6): involved in, IMP PMID:20150244; ISS; ISO
- Slc4a8 (solute carrier family 4 (anion exchanger), member 8): acts upstream of or within, IMP (occurs in hippocampal neuron; causally upstream of modulation of chemical synaptic transmission; causally upstream of regulation of synaptic vesicle exocytosis) PMID:21593314; ISO | involved in, IBA; ISO; IEA

Genes annotated directly: involved in, IBA (9):
Adcy10 Atp6ap1 Atp6ap1l Slc4a1 Slc4a5 Slc4a9 Slc9a4 Slc9a7 Slc9c1

Further genes annotated to more specific terms (52):
- Aqp11 (aquaporin 11)
- Atp6ap2 (ATPase, H+ transporting, lysosomal accessory protein 2)
- Atp6v0a1 (ATPase, H+ transporting, lysosomal V0 subunit A1)
- Atp6v0a2 (ATPase, H+ transporting, lysosomal V0 subunit A2)
- Atp6v0a4 (ATPase, H+ transporting, lysosomal V0 subunit A4)
- Atp6v0c (ATPase, H+ transporting, lysosomal V0 subunit C)
- Atp6v0d1 (ATPase, H+ transporting, lysosomal V0 subunit D1)
- Atp6v0d2 (ATPase, H+ transporting, lysosomal V0 subunit D2)
- Atp6v1b1 (ATPase, H+ transporting, lysosomal V1 subunit B1)
- Atp6v1b2 (ATPase, H+ transporting, lysosomal V1 subunit B2)
- Atp6v1d (ATPase, H+ transporting, lysosomal V1 subunit D)
- Atp6v1h (ATPase, H+ transporting, lysosomal V1 subunit H)
- Avp (arginine vasopressin)
- Avpr1a (arginine vasopressin receptor 1A)
- Avpr1b (arginine vasopressin receptor 1B)
- Ca7 (carbonic anhydrase 7)
- Cftr (CF transmembrane conductance regulator)
- Clic4 (chloride intracellular channel 4)
- Cln3 (CLN3 lysosomal/endosomal transmembrane protein, battenin)
- Cln5 (ceroid-lipofuscinosis, neuronal 5)
- Cln6 (ceroid-lipofuscinosis, neuronal 6)
- Creg1 (cellular repressor of E1A-stimulated genes 1)
- Fasl (Fas ligand)
- Gphr (golgi pH regulator)
- Grn (granulin)
- Lamp1 (lysosomal-associated membrane protein 1)
- Lamp2 (lysosomal-associated membrane protein 2)
- Oca2 (oculocutaneous albinism II)
- Ppt1 (palmitoyl-protein thioesterase 1)
- Rab20 (RAB20, member RAS oncogene family)
- Rab38 (RAB38, member RAS oncogene family)
- Rab39a (RAB39A, member RAS oncogene family)
- Rab7 (RAB7, member RAS oncogene family)
- Rnasek (ribonuclease, RNase K)
- Slamf8 (SLAM family member 8)
- Slc11a1 (solute carrier family 11 (proton-coupled divalent metal ion transporters), member 1)
- Slc12a5 (solute carrier family 12, member 5)
- Slc26a3 (solute carrier family 26, member 3)
- Slc45a2 (solute carrier family 45, member 2)
- Slc7a11 (solute carrier family 7 (cationic amino acid transporter, y+ system), member 11)
- Snapin (SNAP-associated protein)
- Tcirg1 (T cell, immune regulator 1, ATPase, H+ transporting, lysosomal V0 protein A3)
- Tmem106b (transmembrane protein 106B)
- Tmem175 (transmembrane protein 175)
- Tmem87a (transmembrane protein 87A)
- Tmem9 (transmembrane protein 9)
- Tpcn2 (two pore segment channel 2)
- Ttpa (tocopherol (alpha) transfer protein)
- Ube3a (ubiquitin protein ligase E3A)
- Vma12 (vacuolar ATPase assembly factor VMA12)
- Vma21 (VMA21 vacuolar H+-ATPase homolog (S. cerevisiae))
- Vma22 (vacuolar ATPase assembly factor VMA22)
